# protein localization to organelle

Organism: Homo sapiens
Source: Harmonizome dataset GO Biological Process Annotations 2023
Set type: biological process
Association: gene-biological process associations from curated gene annotations
Measurement: association by literature curation

A process in which a protein is transported to, or maintained in, a location within an organelle. (Gene Ontology, GO_0033365)

Genes (138):
- ABCA7 (ATP binding cassette subfamily A member 7)
- ANK2 (ankyrin 2)
- ARF6 (ARF GTPase 6)
- ARFRP1 (ARF related protein 1)
- ARL1 (ARF like GTPase 1)
- ARL3 (ARF like GTPase 3)
- ARL6 (ARF like GTPase 6)
- ATP6V1D (ATPase H+ transporting V1 subunit D)
- AUP1 (AUP1 lipid droplet regulating VLDL assembly factor)
- BANP (BTG3 associated nuclear protein)
- BBS1 (Bardet-Biedl syndrome 1)
- BBS2 (Bardet-Biedl syndrome 2)
- BBS4 (Bardet-Biedl syndrome 4)
- BBS9 (Bardet-Biedl syndrome 9)
- BICD1 (BICD cargo adaptor 1)
- BICD2 (BICD cargo adaptor 2)
- BMP4 (bone morphogenetic protein 4)
- BMP7 (bone morphogenetic protein 7)
- CALR (calreticulin)
- CAMLG (calcium modulating ligand)
- CCDC47 (coiled-coil domain containing 47)
- CDC50A (cell division cycle 50 P4-ATPase accessory subunit A)
- CEP250 (centrosomal protein 250)
- CEP68 (centrosomal protein 68)
- CNEP1R1 (CTD nuclear envelope phosphatase 1 regulatory subunit 1)
- CNTLN (centlein)
- COG3 (component of oligomeric golgi complex 3)
- COG7 (component of oligomeric golgi complex 7)
- COL1A1 (collagen type I alpha 1 chain)
- CROCC (ciliary rootlet coiled-coil, rootletin)
- CSNK1D (casein kinase 1 delta)
- CSRP3 (cysteine and glycine rich protein 3)
- CTDNEP1 (CTD nuclear envelope phosphatase 1)
- DCP1A (decapping mRNA 1A)
- DDRGK1 (DDRGK domain containing 1)
- DDX1 (DEAD-box helicase 1)
- DDX3X (DEAD-box helicase 3 X-linked)
- DHX9 (DExH-box helicase 9)
- DNAAF11 (dynein axonemal assembly factor 11)
- DNAJA1 (DnaJ heat shock protein family (Hsp40) member A1)
- DVL1 (dishevelled segment polarity protein 1)
- EHD1 (EH domain containing 1)
- FAM149B1 (family with sequence similarity 149 member B1)
- FKBP8 (FKBP prolyl isomerase 8)
- FSIP2 (fibrous sheath interacting protein 2)
- GABARAPL2 (GABA type A receptor associated protein like 2)
- GAK (cyclin G associated kinase)
- GBF1 (golgi brefeldin A resistant guanine nucleotide exchange factor 1)
- GBP1 (guanylate binding protein 1)
- GBP2 (guanylate binding protein 2)
- GBP5 (guanylate binding protein 5)
- GCC2 (GRIP and coiled-coil domain containing 2)
- GET1 (guided entry of tail-anchored proteins factor 1)
- GET3 (guided entry of tail-anchored proteins factor 3, ATPase)
- GET4 (guided entry of tail-anchored proteins factor 4)
- HHEX (hematopoietically expressed homeobox)
- IFT122 (intraflagellar transport 122)
- IFT140 (intraflagellar transport 140)
- IFT20 (intraflagellar transport 20)
- IFT56 (intraflagellar transport 56)
- IPO4 (importin 4)
- ISG15 (ISG15 ubiquitin like modifier)
- LACRT (lacritin)
- LAMP1 (lysosome associated membrane protein 1)
- LMNA (lamin A/C)
- LOC122513141
- LRRK2 (leucine rich repeat kinase 2)
- MARCHF5 (membrane associated ring-CH-type finger 5)
- MAVS (mitochondrial antiviral signaling protein)
- MDM2 (MDM2 proto-oncogene)
- MICALL1 (MICAL like 1)
- MSX1 (msh homeobox 1)
- MTCH2 (mitochondrial carrier 2)
- NUAK2 (NUAK family kinase 2)
- OBSCN (obscurin, cytoskeletal calmodulin and titin-interacting RhoGEF)
- OBSL1 (obscurin like cytoskeletal adaptor 1)
- OPTN (optineurin)
- PACSIN2 (protein kinase C and casein kinase substrate in neurons 2)
- PAK1 (p21 (RAC1) activated kinase 1)
- PAQR3 (progestin and adipoQ receptor family member 3)
- PEX2 (peroxisomal biogenesis factor 2)
- PIKFYVE (phosphoinositide kinase, FYVE-type zinc finger containing)
- PPP1R15A (protein phosphatase 1 regulatory subunit 15A)
- PRKAA1 (protein kinase AMP-activated catalytic subunit alpha 1)
- PRKAA2 (protein kinase AMP-activated catalytic subunit alpha 2)
- RAB11A (RAB11A, member RAS oncogene family)
- RAB33B (RAB33B, member RAS oncogene family)
- RAB35 (RAB35, member RAS oncogene family)
- RAB6A (RAB6A, member RAS oncogene family)
- RAB8A (RAB8A, member RAS oncogene family)
- RAP1GDS1 (Rap1 GTPase-GDP dissociation stimulator 1)
- RCSD1 (RCSD domain containing 1)
- RIPOR1 (RHO family interacting cell polarization regulator 1)
- RNF186 (ring finger protein 186)
- ROPN1 (rhophilin associated tail protein 1)
- ROPN1B (rhophilin associated tail protein 1B)
- RPA1 (replication protein A1)
- RPA2 (replication protein A2)
- RPL11 (ribosomal protein L11)
- SACK1H (scaffolding CK1 anchoring protein H)
- SARM1 (sterile alpha and TIR motif containing 1)
- SEC61A1 (SEC61 translocon subunit alpha 1)
- SGCG (sarcoglycan gamma)
- SIX1 (SIX homeobox 1)
- SIX4 (SIX homeobox 4)
- SNX10 (sorting nexin 10)
- SORL1 (sortilin related receptor 1)
- SSB (small RNA binding exonuclease protection factor La)
- SYS1 (SYS1 golgi trafficking protein)
- TIA1 (TIA1 cytotoxic granule associated RNA binding protein)
- TOLLIP (toll interacting protein)
- TOPORS (TOP1 binding arginine/serine rich protein, E3 ubiquitin ligase)
- TOR1A (torsin family 1 member A)
- TOR1AIP1 (torsin 1A interacting protein 1)
- TOR1B (torsin family 1 member B)
- TRAM1 (translocation associated membrane protein 1)
- TRAM1L1 (translocation associated membrane protein 1 like 1)
- TRAM2 (translocation associated membrane protein 2)
- TSPAN10 (tetraspanin 10)
- TSPAN17 (tetraspanin 17)
- TTC21A (tetratricopeptide repeat domain 21A)
- TTC21B (tetratricopeptide repeat domain 21B)
- TUB (TUB bipartite transcription factor)
- TULP1 (TUB like protein 1)
- TULP2 (TUB like protein 2)
- TULP3 (TUB like protein 3)
- UBAC2 (UBA domain containing 2)
- VAPA (VAMP associated protein A)
- VPS35 (VPS35 retromer complex component)
- WASHC2A (WASH complex subunit 2A)
- WASHC2C (WASH complex subunit 2C)
- WDR35 (WD repeat domain 35)
- WDR83OS (WD repeat domain 83 opposite strand)
- XPA (XPA, DNA damage recognition and repair factor)
- YBX1 (Y-box binding protein 1)
- YWHAE (tyrosine 3-monooxygenase/tryptophan 5-monooxygenase activation protein epsilon)
- ZBTB7A (zinc finger and BTB domain containing 7A)
- ZNF423 (zinc finger protein 423)

Link: http://amigo.geneontology.org/amigo/term/GO_0033365
